Organism: Bos taurus
Source: Gene Ontology annotations
Aspect: biological process
Evidence codes: IBA biological aspect of ancestor; IEA electronic annotation

Genes annotated directly (4):
- ENTPD1 (ectonucleoside triphosphate diphosphohydrolase 1): involved in, IBA
- ENTPD2 (ectonucleoside triphosphate diphosphohydrolase 2): involved in, IBA; IEA
- ENTPD3 (ectonucleoside triphosphate diphosphohydrolase 3): involved in, IBA; IEA
- ENTPD8 (ectonucleoside triphosphate diphosphohydrolase 8): involved in, IBA

GO term: ribonucleoside triphosphate catabolic process
The chemical reactions and pathways resulting in the breakdown of a ribonucleoside triphosphate, a compound consisting of a nucleobase linked to a ribose sugar esterified with triphosphate on the sugar.
Identifier: GO:0009203
Synonyms: ribonucleoside triphosphate breakdown; ribonucleoside triphosphate catabolism; ribonucleoside triphosphate degradation
Parent terms: is a nucleoside phosphate catabolic process
